Organism: Mus musculus
Source: MSigDB 2026.2.Mm, Mammalian Phenotype Ontology

Members (5):
Eda, Edar, En1, Lmna, Traf6

Gene list: MP_ABNORMAL_ECCRINE_SWEAT_GLAND_MORPHOLOGY
any structural anomaly of the coiled tubular glands situated on the digits and footpads of the paws of rodents, and both in the histologically thick skin of the palmar and plantar surfaces and in the thin skin that covers most of the rest of the body in humans; in mice these are the only sweat glands present
Exact source: MP:0000675
